Organism: Drosophila melanogaster
Source: TransmiR v3, ChIP-seq

Level 1: binding at a predicted promoter (75):
dme-bantam, dme-mir-10, dme-mir-1001, dme-mir-1012, dme-mir-1013, dme-mir-1015, dme-mir-10404, dme-mir-12, dme-mir-13b-2, dme-mir-190, dme-mir-2283, dme-mir-2489, dme-mir-2493, dme-mir-2495, dme-mir-2497, dme-mir-2498, dme-mir-2500, dme-mir-2501, dme-mir-263a, dme-mir-275, dme-mir-281-1, dme-mir-281-2, dme-mir-283, dme-mir-2a-1, dme-mir-2a-2,
dme-mir-2b-2, dme-mir-303, dme-mir-304, dme-mir-305, dme-mir-306, dme-mir-310, dme-mir-311, dme-mir-312, dme-mir-313, dme-mir-315, dme-mir-318, dme-mir-33, dme-mir-3644, dme-mir-375, dme-mir-4910, dme-mir-4913, dme-mir-4918, dme-mir-4944, dme-mir-4949, dme-mir-4951, dme-mir-4953, dme-mir-4954, dme-mir-4956, dme-mir-4960, dme-mir-4962,
dme-mir-4971, dme-mir-4972, dme-mir-4975, dme-mir-4977, dme-mir-4981, dme-mir-4983, dme-mir-4987, dme-mir-7, dme-mir-79, dme-mir-92a, dme-mir-92b, dme-mir-9374, dme-mir-9377, dme-mir-9379, dme-mir-9380, dme-mir-965, dme-mir-967, dme-mir-982, dme-mir-986, dme-mir-988, dme-mir-991, dme-mir-992, dme-mir-994, dme-mir-9b, dme-mir-9c

Transcription factor: JIL-1 (JIL-1 kinase)
